GOBP_CHROMOSOME_MOVEMENT_TOWARDS_SPINDLE_POLE
Mus musculus, MSigDB 2026.2.Mm, GO biological process

chromosome movement towards spindle pole

Exact source: GO:0051305

Members (8):
- Kif18b (kinesin family member 18B)
- Kpnb1 (karyopherin subunit beta 1)
- Fmn2 (formin 2)
- Actr3 (ARP3 actin-related protein 3)
- Cenpe (centromere protein E)
- Katnb1 (katanin p80 (WD40-containing) subunit B 1)
- Kif18a (kinesin family member 18A)
- Actr2 (actin related protein 2)
